# mechanosensitive potassium channel activity

Organism: Sus scrofa
Source: Gene Ontology annotations
Aspect: molecular function
Evidence codes: IEA electronic annotation

Enables the transmembrane transfer of a potassium ion by a channel that opens in response to a mechanical stress.

Genes annotated directly (2):
- KCNK10 (potassium two pore domain channel subfamily K member 10): enables, IEA
- KCNK4 (potassium two pore domain channel subfamily K member 4): enables, IEA

Identifier: GO:0098782
Synonyms: mechanically-gated potassium channel activity
Parent terms: is a potassium channel activity; is a mechanosensitive monoatomic cation channel activity
